single-organism process
Homo sapiens, Harmonizome dataset GO Biological Process Annotations

A biological process that involves only one organism. (Gene Ontology, GO_0044699)

Link: http://amigo.geneontology.org/amigo/term/GO:0044699
Set type: biological process
Association: gene-biological process associations from curated gene annotations
Measurement: association by literature curation

Genes (2167):
A2M, A3GALT2, A4GALT, A4GNT, AAAS, AACS, AADAT, AAMP, AANAT, AARD, AARS1, AARS2, AASDH, AASDHPPT, AASS, AATF, ABAT, ABCA1, ABCA10, ABCA12, ABCA13, ABCA2, ABCA3, ABCA4, ABCA5,
ABCA6, ABCA7, ABCA8, ABCA9, ABCB1, ABCB10, ABCB11, ABCB4, ABCB5, ABCB6, ABCB7, ABCB8, ABCB9, ABCC1, ABCC10, ABCC11, ABCC12, ABCC2, ABCC3, ABCC4, ABCC5, ABCC6, ABCC8, ABCC9, ABCD1,
ABCD2, ABCD3, ABCD4, ABCG1, ABCG2, ABCG4, ABCG5, ABCG8, ABHD10, ABHD12, ABHD3, ABHD4, ABHD5, ABHD6, ABI1, ABI2, ABI3, ABI3BP, ABL1, ABL2, ABLIM1, ABLIM2, ABLIM3, ABO, ABR,
ABRA, ABT1, ACAA1, ACAA2, ACACA, ACACB, ACAD10, ACAD11, ACAD8, ACAD9, ACADL, ACADM, ACADS, ACADSB, ACADVL, ACAT1, ACAT2, ACBD3, ACBD5, ACD, ACE, ACE2, ACER1, ACER2, ACER3,
ACHE, ACIN1, ACKR2, ACKR3, ACLY, ACMSD, ACO1, ACO2, ACOT1, ACOT11, ACOT12, ACOT2, ACOT4, ACOT7, ACOT8, ACOX1, ACOX2, ACOX3, ACOXL, ACP3, ACP5, ACP6, ACR, ACRV1, ACSBG1,
ACSBG2, ACSF2, ACSF3, ACSL1, ACSL3, ACSL4, ACSL5, ACSL6, ACSM1, ACSM2A, ACSM2B, ACSM3, ACSM4, ACSM5, ACSM6, ACSS1, ACSS2, ACTA1, ACTA2, ACTB, ACTC1, ACTG1, ACTG2, ACTL6A, ACTL8,
ACTN1, ACTN2, ACTN3, ACTN4, ACTR10, ACTR1A, ACTR2, ACTR3, ACTR3B, ACTR3C, ACTR5, ACTR8, ACVR1, ACVR1B, ACVR1C, ACVR2A, ACVR2B, ACVRL1, ACY1, ACY3, ADA, ADA2, ADAD1, ADAM10, ADAM12,
ADAM15, ADAM17, ADAM18, ADAM19, ADAM2, ADAM20, ADAM21, ADAM22, ADAM28, ADAM29, ADAM30, ADAM8, ADAM9, ADAMTS1, ADAMTS12, ADAMTS13, ADAMTS14, ADAMTS16, ADAMTS18, ADAMTS2, ADAMTS20, ADAMTS3, ADAMTS4, ADAMTS5, ADAMTS7,
ADAMTS8, ADAMTS9, ADAMTSL1, ADAMTSL4, ADAP2, ADAR, ADCY1, ADCY10, ADCY2, ADCY3, ADCY4, ADCY5, ADCY6, ADCY7, ADCY8, ADCY9, ADCYAP1, ADCYAP1R1, ADD1, ADD2, ADGB, ADGRA2, ADGRB1, ADGRE2, ADGRE5,
ADGRF5, ADGRG1, ADGRG2, ADGRV1, ADH1A, ADH1B, ADH1C, ADH4, ADH5, ADH6, ADH7, ADHFE1, ADI1, ADIG, ADIPOQ, ADIPOR1, ADIPOR2, ADIRF, ADK, ADM, ADM2, ADNP2, ADO, ADORA1, ADORA2A,
ADORA2B, ADORA3, ADPGK, ADRA1A, ADRA1B, ADRA1D, ADRA2A, ADRA2B, ADRA2C, ADRB1, ADRB2, ADRB3, ADSL, ADSS1, ADSS2, AEBP1, AFF2, AFF3, AFF4, AFG3L2, AFM, AFMID, AFP, AGAP2, AGAP3,
AGER, AGFG1, AGGF1, AGK, AGL, AGMAT, AGMO, AGO1, AGO2, AGO3, AGO4, AGPAT1, AGPAT2, AGPAT3, AGPAT4, AGPAT5, AGPS, AGR2, AGRN, AGRP, AGT, AGTPBP1, AGTR1, AGTR2, AGXT,
AGXT2, AHCTF1, AHCY, AHCYL1, AHCYL2, AHI1, AHNAK2, AHR, AHSG, AHSP, AICDA, AIDA, AIF1, AIFM1, AIFM2, AIFM3, AIM2, AIMP1, AIMP2, AIP, AIPL1, AJUBA, AK1, AK2, AK3,
AK5, AK6, AK7, AK8, AK9, AKAP1, AKAP10, AKAP12, AKAP14, AKAP17A, AKAP3, AKAP4, AKAP5, AKAP6, AKAP8, AKAP9, AKIP1, AKIRIN2, AKR1A1, AKR1B1, AKR1B10, AKR1B15, AKR1C1, AKR1C2, AKR1C3,
AKR1C4, AKR1D1, AKR1E2, AKR7A2, AKR7A3, AKT1, AKT1S1, AKT2, AKTIP, ALAD, ALAS1, ALAS2, ALB, ALCAM, ALDH16A1, ALDH18A1, ALDH1A1, ALDH1A2, ALDH1A3, ALDH1B1, ALDH1L1, ALDH1L2, ALDH2, ALDH3A1, ALDH3A2,
ALDH3B1, ALDH3B2, ALDH4A1, ALDH5A1, ALDH6A1, ALDH7A1, ALDH8A1, ALDH9A1, ALDOA, ALDOB, ALDOC, ALG1, ALG10, ALG10B, ALG11, ALG12, ALG13, ALG14, ALG1L1P, ALG2, ALG3, ALG5, ALG6, ALG8, ALG9,
ALK, ALKBH1, ALKBH2, ALKBH3, ALKBH4, ALKBH5, ALKBH6, ALKBH7, ALKBH8, ALMS1, ALOX12, ALOX12B, ALOX15, ALOX15B, ALOX5, ALOX5AP, ALOXE3, ALPK3, ALPL, ALS2, ALX1, ALX3, ALX4, ALYREF, AMACR,
AMBN, AMBP, AMBRA1, AMD1, AMDHD1, AMDHD2, AMELX, AMER1, AMFR, AMH, AMHR2, AMIGO1, AMIGO2, AMIGO3, AMN, AMOT, AMOTL1, AMPD1, AMPD2, AMPD3, AMPH, AMT, AMTN, AMY2A, AMY2B,
ANAPC1, ANAPC10, ANAPC11, ANAPC13, ANAPC15, ANAPC16, ANAPC2, ANAPC4, ANAPC5, ANAPC7, ANG, ANGPT1, ANGPT2, ANGPT4, ANGPTL2, ANGPTL3, ANGPTL4, ANGPTL6, ANGPTL8, ANK1, ANK2, ANK3, ANKFY1, ANKH, ANKLE2,
ANKRD1, ANKRD11, ANKRD13C, ANKRD17, ANKRD2, ANKRD27, ANKRD33, ANKRD50, ANKRD7, ANKS1A, ANLN, ANO1, ANO10, ANO2, ANO3, ANO4, ANO5, ANO6, ANO7, ANO8, ANO9, ANOS1, ANP32B, ANPEP, ANTXR1,
ANXA1, ANXA11, ANXA13, ANXA2, ANXA3, ANXA4, ANXA5, ANXA6, ANXA7, ANXA9, AOAH, AOC1, AOC2, AOC3, AOPEP, AOX1, AP1AR, AP1B1, AP1G1, AP1M1, AP1M2, AP1S1, AP1S2, AP1S3, AP2A1,
AP2A2, AP2B1, AP2M1, AP2S1, AP3B1, AP3B2, AP3D1, AP3M1, AP3M2, AP3S1, AP3S2, AP4M1, AP5B1, AP5M1, AP5S1, AP5Z1, APAF1, APBA1, APBA2, APBA3, APBB1, APBB1IP, APBB2, APC, APCDD1,
APEX1, APEX2, APH1A, APH1B, API5, APIP, APLF, APLN, APLNR, APLP1, APLP2, APOA1, APOA2, APOA5, APOB, APOBEC1, APOBEC2, APOBEC3C, APOBEC3F, APOBEC3G, APOBEC3H, APOBR, APOC1, APOC2, APOC3,
APOC4, APOD, APOE, APOF, APOH, APOL1, APOL2, APOL3, APOL4, APOL5, APOL6, APOLD1, APOM, APOO, APP, APPL1, APPL2, APRT, APTX, AQP1, AQP10, AQP11, AQP2, AQP3, AQP4,
AQP5, AQP6, AQP7, AQP8, AQP9, AR, ARAP1, ARC, ARCN1, AREG, AREL1, ARF1, ARF3, ARF4, ARF6, ARFGAP1, ARFGAP3, ARFGEF1, ARFGEF2, ARFIP2, ARFRP1, ARG1, ARG2, ARHGAP10, ARHGAP12,
ARHGAP21, ARHGAP22, ARHGAP24, ARHGAP26, ARHGAP35, ARHGAP39, ARHGAP44, ARHGAP5, ARHGAP6, ARHGDIA, ARHGDIB, ARHGEF1, ARHGEF10, ARHGEF11, ARHGEF12, ARHGEF15, ARHGEF16, ARHGEF17, ARHGEF18, ARHGEF2, ARHGEF26, ARHGEF28, ARHGEF5, ARHGEF6, ARHGEF7,
ARHGEF9, ARID1A, ARID2, ARID4A, ARID4B, ARID5A, ARID5B, ARIH2, ARL1, ARL11, ARL13B, ARL2, ARL2BP, ARL3, ARL4A, ARL4C, ARL4D, ARL6, ARL6IP1, ARL6IP5, ARL8A, ARL8B, ARMC1, ARMC6, ARNT,
ARNT2, ARPC1A, ARPC1B, ARPC2, ARPC3, ARPC5, ARPC5L, ARPP19, ARR3, ARRB1, ARRB2, ARRDC3, ARSA, ARSB, ARSD, ARSF, ARSG, ARSH, ARSI, ARSJ, ARSK, ARSL, ART1, ART3, ART4,
ART5, ARTN, ARV1, ARVCF, ARX, AS3MT, ASAH1, ASAH2, ASAP1, ASAP3, ASB1, ASB2, ASCC3, ASCL1, ASCL2, ASF1A, ASF1B, ASGR1, ASH1L, ASH2L, ASIC1, ASIC2, ASIC3, ASIC4, ASIC5,
ASIP, ASL, ASMT, ASNS, ASNSD1, ASPA, ASPDH, ASPG, ASPH, ASPHD1, ASPHD2, ASPM, ASRGL1, ASS1, ASTE1, ASTL, ASTN1, ASXL1, ASXL2, ASZ1, ATAD1, ATAD3A, ATAT1, ATCAY, ATF1,
ATF2, ATF3, ATF4, ATF5, ATG10, ATG12, ATG14, ATG2A, ATG2B, ATG3, ATG4A, ATG4B, ATG4C, ATG4D, ATG5, ATG7, ATG9A, ATIC, ATL1, ATL2, ATL3, ATM, ATN1, ATOH1, ATOH7,
ATOH8, ATOX1, ATP10A, ATP10B, ATP10D, ATP11A, ATP11B, ATP11C, ATP12A, ATP13A1, ATP13A2, ATP13A3, ATP13A4, ATP13A5, ATP1A1, ATP1A2, ATP1A3, ATP1A4, ATP1B1, ATP1B2, ATP1B3, ATP1B4, ATP2A1, ATP2A2, ATP2A3,
ATP2B1, ATP2B2, ATP2B3, ATP2B4, ATP2C1, ATP2C2, ATP4A, ATP4B, ATP5F1A, ATP5F1B, ATP5F1C, ATP5F1D, ATP5F1E, ATP5IF1, ATP5MC1, ATP5MC2, ATP5MC3, ATP5ME, ATP5MF, ATP5MG, ATP5MGL, ATP5PB, ATP5PD, ATP5PF, ATP5PO,
ATP6AP1, ATP6AP1L, ATP6AP2, ATP6V0A1, ATP6V0A2, ATP6V0A4, ATP6V0B, ATP6V0C, ATP6V0D1, ATP6V0D2, ATP6V0E1, ATP6V0E2, ATP6V1A, ATP6V1B1, ATP6V1B2, ATP6V1C1, ATP6V1C2, ATP6V1D, ATP6V1E1, ATP6V1E2, ATP6V1F, ATP6V1G1, ATP6V1G2, ATP6V1G3, ATP6V1H,
ATP7A, ATP7B, ATP8A1, ATP8A2, ATP8B1, ATP8B2, ATP8B3, ATP8B4, ATP9A, ATP9B, ATR, ATRAID, ATRIP, ATRN, ATRNL1, ATRX, ATXN1, ATXN10, ATXN1L, ATXN2, ATXN3, ATXN3L, ATXN7, ATXN7L3, AUH,
AUNIP, AURKA, AURKAIP1, AURKB, AURKC, AVEN, AVIL, AVL9, AVP, AVPI1, AVPR1A, AVPR1B, AVPR2, AWAT1, AWAT2, AXIN1, AXIN2, AXL, AZGP1, AZI2, AZIN1, AZIN2, AZU1, B2M, B3GALNT1,
B3GALNT2, B3GALT1, B3GALT2, B3GALT4, B3GALT5, B3GALT6, B3GAT1, B3GAT2, B3GAT3, B3GLCT, B3GNT1, B3GNT2, B3GNT3, B3GNT4, B3GNT5, B3GNT6, B3GNT7, B3GNT8, B3GNT9, B4GALNT1, B4GALNT2, B4GALT1, B4GALT2, B4GALT3, B4GALT4,
B4GALT5, B4GALT6, B4GALT7, B9D1, B9D2, BAAT, BABAM1, BABAM2, BACH1, BAD, BAG1, BAG3, BAG4, BAG5, BAG6, BAHD1, BAIAP2, BAIAP2L1, BAIAP2L2, BAIAP3, BAK1, BAMBI, BANF1, BANK1, BANP,
BAP1, BARD1, BARHL1, BARHL2, BARX1, BARX2, BASP1, BATF, BATF2, BATF3, BAX, BAZ1B, BAZ2A, BBC3, BBIP1, BBOF1, BBOX1, BBS1, BBS10, BBS12, BBS2, BBS4, BBS5, BBS7, BBS9,
BBX, BCAN, BCAP29, BCAP31, BCAR1, BCAR3, BCAS3, BCAT1, BCAT2, BCCIP, BCHE, BCKDHA, BCKDHB, BCKDK, BCL10, BCL11A, BCL11B, BCL2, BCL2L1, BCL2L10, BCL2L11, BCL2L13, BCL2L14, BCL2L15, BCL2L2,
BCL3, BCL6, BCL7C, BCL9, BCL9L, BCLAF1, BCO1, BCO2, BCOR, BCR, BDH1, BDH2, BDKRB1, BDKRB2, BDNF, BECN1, BECN2, BEST1, BEST2, BEST3, BEST4, BET1, BET1L, BEX1, BEX2,
BFAR, BFSP1, BFSP2, BGLAP, BGN, BHLHA15, BHLHA9, BHLHE22, BHLHE40, BHLHE41, BHMT, BHMT2, BICC1, BICD1, BICD2, BICDL1, BID, BIK, BIN1, BIN2, BIN3, BIRC2, BIRC3, BIRC5, BIRC6,
BIRC7, BIRC8, BLCAP, BLID, BLK, BLM, BLNK, BLOC1S1, BLOC1S2, BLOC1S3, BLOC1S4, BLOC1S5, BLOC1S6, BLVRA, BLVRB, BLZF1, BMAL1, BMF, BMP1, BMP10, BMP15, BMP2, BMP3, BMP4, BMP5,
BMP6, BMP7, BMP8A, BMP8B, BMPER, BMPR1A, BMPR1B, BMPR2, BMX, BNC2, BNIP1, BNIP2, BNIP3, BNIP3L, BNIPL, BOC, BOD1, BOD1L2, BOK, BOLL, BOP1, BORA, BPGM, BPHL, BPIFA1,
BPNT1, BPTF, BRAF, BRAP, BRCA1, BRCA2, BRCC3, BRD1, BRD2, BRD4, BRD7, BRD8, BRDT, BRINP1, BRINP2, BRINP3, BRIP1, BRK1, BRME1, BRMS1, BRMS1L, BRPF1, BRPF3, BRS3, BRSK1,
BRSK2, BSCL2, BSG, BSN, BSND, BSPH1, BSPRY, BST1, BST2, BSX, BTBD10, BTBD3, BTBD7, BTBD9, BTC, BTD, BTF3, BTG1, BTG2, BTG4, BTK, BTN2A1, BTN3A1, BTN3A2, BTRC,
BUB1, BUB1B, BUB3, BYSL, BZW2, C10orf90, C14orf39, C15orf62, C1D, C1GALT1, C1GALT1C1, C1QA, C1QB, C1QBP, C1QC, C1QTNF1, C1QTNF3, C1R, C1RL, C1S, C2, C2CD3, C2CD4A, C2CD4B, C2CD5,
C3, C3AR1, C3orf38, C4BPA, C4BPB, C5, C5AR1, C5orf63, C6, C6orf120, C6orf15, C6orf58, C6orf89, C7, C8A, C8B, C8G, C9, CA1, CA10, CA12, CA13, CA14, CA2, CA3,
CA4, CA5A, CA5B, CA6, CA7, CA8, CA9, CAAP1, CAB39, CAB39L, CABLES1, CABLES2, CABP4, CABS1, CABYR, CACFD1, CACHD1, CACNA1A, CACNA1B, CACNA1C, CACNA1D, CACNA1E, CACNA1F, CACNA1G, CACNA1H,
CACNA1I, CACNA1S, CACNA2D1, CACNA2D2, CACNA2D3, CACNA2D4, CACNB1, CACNB2, CACNB3, CACNB4, CACNG1, CACNG2, CACNG3, CACNG4, CACNG5, CACNG6, CACNG7, CACNG8, CACTIN, CACUL1, CACYBP, CAD, CADM1, CADM2, CADM3,
CADPS, CADPS2, CALB1, CALB2, CALCA, CALCB, CALCR, CALCRL, CALD1, CALHM1, CALHM2, CALHM3, CALR, CALR3, CALU, CAMK1, CAMK2A, CAMK2B, CAMK2D, CAMK2G, CAMK4, CAMKK1, CAMKK2, CAMSAP1, CAMSAP2,
CAMSAP3, CAMTA2, CAND1, CANX, CAP1, CAP2, CAPG, CAPN1, CAPN10, CAPN2, CAPN3, CAPN6, CAPN8, CAPN9, CAPNS1, CAPZA1, CAPZA2, CAPZA3, CAPZB, CARD11, CARD14, CARD6, CARM1, CARNS1, CARS1,
CARS2, CARTPT, CASK, CASP1, CASP10, CASP12, CASP14, CASP2, CASP3, CASP4, CASP5, CASP6, CASP7, CASP8, CASP8AP2, CASP9, CASQ1, CASQ2, CASR, CASS4, CASZ1, CAT, CATIP, CATSPER1, CATSPER2,
CATSPER3, CATSPER4, CATSPERB, CATSPERD, CATSPERG, CAV1, CAV2, CAV3, CBFA2T2, CBFA2T3, CBFB, CBLB, CBLL1, CBLN1, CBLN4, CBR1, CBR3, CBR4, CBX2, CBX5, CBX7, CBX8, CBY1, CC2D2A, CCAR1,
CCAR2, CCBE1, CCDC124, CCDC126, CCDC13, CCDC14, CCDC182, CCDC22, CCDC28B, CCDC39, CCDC40, CCDC47, CCDC66, CCDC78, CCDC8, CCDC80, CCDC85B, CCDC85C, CCDC87, CCDC88A, CCDC93, CCHCR1, CCIN, CCK, CCKAR,
CCKBR, CCL1, CCL11, CCL13, CCL14, CCL15, CCL16, CCL17, CCL18, CCL19, CCL2, CCL20, CCL21, CCL22, CCL23, CCL24, CCL25, CCL26, CCL27, CCL28, CCL3, CCL5, CCL7, CCL8, CCM2,
CCM2L, CCNA1, CCNA2, CCNB1, CCNB1IP1, CCNB2, CCNB3, CCND1, CCND2, CCND3, CCNDBP1, CCNE1, CCNE2, CCNF, CCNG1, CCNG2, CCNH, CCNI, CCNK, CCNO, CCNT1, CCNT2, CCNY, CCP110, CCPG1,
CCR1, CCR10, CCR2, CCR3, CCR4, CCR5, CCR6, CCR7, CCR8, CCR9, CCS, CCSAP, CCSER2, CCT2, CCT3, CCT4, CCT5, CCT6A, CCT6B, CCT7, CCT8, CCT8L2, CD109, CD14, CD151,
CD160, CD164, CD177, CD180, CD1C, CD1D, CD2, CD209, CD226, CD24, CD244, CD248, CD276, CD28, CD2AP, CD300LG, CD302, CD320, CD33, CD34, CD36, CD38, CD3D, CD3E, CD3G,
CD4, CD40, CD40LG, CD44, CD46, CD47, CD48, CD5, CD52, CD55, CD58, CD59, CD5L, CD63, CD7, CD70, CD72, CD74, CD79A, CD80, CD81, CD84, CD86, CD8A, CD8B,
CD9, CD93, CDA, CDC123, CDC14A, CDC14B, CDC16, CDC20, CDC23, CDC25A, CDC25B, CDC25C, CDC26, CDC27, CDC34, CDC37, CDC42, CDC42BPA, CDC42BPB, CDC42BPG, CDC42EP1, CDC42EP2, CDC42EP3, CDC42EP4, CDC42EP5,
CDC42SE1, CDC42SE2, CDC45, CDC5L, CDC6, CDC7, CDC73, CDCA2, CDCA3, CDCA5, CDCA7, CDCA8, CDH1, CDH10, CDH11, CDH12, CDH13, CDH15, CDH17, CDH18, CDH2, CDH22, CDH23, CDH24, CDH3,
CDH4, CDH5, CDH6, CDH7, CDH8, CDH9, CDIP1, CDIPT, CDK1, CDK11A, CDK11B, CDK13, CDK14, CDK16, CDK2, CDK20, CDK2AP1, CDK3, CDK4, CDK5, CDK5R1, CDK5R2, CDK5RAP1, CDK5RAP2, CDK5RAP3,
CDK6, CDK7, CDK9, CDKL1, CDKL3, CDKL5, CDKN1A, CDKN1B, CDKN1C, CDKN2A, CDKN2B, CDKN2C, CDKN2D, CDKN3, CDO1, CDON, CDS1, CDS2, CDSN, CDT1, CDV3, CDX1, CDX2, CDX4, CDYL,
CEACAM1, CEACAM16, CEACAM4, CEACAM5, CEACAM6, CEACAM8, CEBPA, CEBPB, CEBPE, CEBPG, CECR2, CELA1, CELA3A, CELA3B, CELF1, CELF3, CELF4, CELSR1, CELSR2, CELSR3, CEMIP, CEND1, CENPA, CENPC, CENPE,
CENPF, CENPH, CENPI, CENPK, CENPL, CENPM, CENPN, CENPO, CENPP, CENPQ, CENPT, CENPU, CENPV, CENPW, CEP120, CEP126, CEP131, CEP135, CEP152, CEP162, CEP164, CEP250, CEP290, CEP350, CEP41,
CEP55, CEP57, CEP57L1, CEP63, CEP70, CEP72, CEP76, CEP78, CEP83, CEP89, CEP97, CEPT1, CER1, CERCAM, CERK, CERS1, CERS2, CERS3, CERS4, CERS5, CERS6, CERT1, CES1, CETN1, CETN2,
CETN3, CETP, CFAP126, CFAP20, CFAP221, CFAP263, CFAP410, CFAP46, CFAP74, CFB, CFC1, CFC1B, CFD, CFDP1, CFH, CFHR1, CFHR4, CFHR5, CFI, CFL1, CFL2, CFLAR, CFP, CFTR, CGA,
CGN, CGREF1, CGRRF1, CH25H, CHAC1, CHAD, CHAF1A, CHAF1B, CHAMP1, CHAT, CHCHD1, CHCHD10, CHCHD3, CHCHD4, CHCHD5, CHCHD6, CHD1L, CHD2, CHD3, CHD4, CHD5, CHD7, CHD8, CHD9, CHDH,
CHEK1, CHEK2, CHERP, CHFR, CHGA, CHI3L1, CHIA, CHIC2, CHKA, CHKB, CHL1, CHM, CHMP1A, CHMP1B, CHMP2A, CHMP2B, CHMP4A, CHMP4B, CHMP4C, CHMP5, CHMP6, CHMP7, CHN1, CHODL, CHP1,
CHPF, CHPF2, CHPT1, CHRD, CHRDL1, CHRDL2, CHRFAM7A, CHRM1, CHRM2, CHRM3, CHRM4, CHRM5, CHRNA1, CHRNA10, CHRNA2, CHRNA3, CHRNA4, CHRNA5, CHRNA6, CHRNA9, CHRNB1, CHRNB2, CHRNB3, CHRNB4, CHRND,
CHRNE, CHRNG, CHST1, CHST10, CHST11, CHST12, CHST13, CHST14, CHST15, CHST2, CHST3, CHST4, CHST5, CHST6, CHST7, CHST8, CHST9, CHSY1, CHSY3, CHTF18, CHUK, CHURC1, CHURC1-FNTB, CIAO1, CIAPIN1,
CIART, CIB1, CIB2, CIC, CIDEA, CIDEB, CIDEC, CINP, CISD2, CIT, CITED1, CITED2, CKAP2, CKAP5, CKB, CKLF, CKM, CKMT2, CKS1B, CKS2, CLASP1, CLASP2, CLC, CLCA1, CLCA2,
CLCA4, CLCC1, CLCF1, CLCN1, CLCN2, CLCN3, CLCN4, CLCN5, CLCN6, CLCN7, CLCNKA, CLCNKB, CLDN1, CLDN10, CLDN11, CLDN12, CLDN14, CLDN15, CLDN16, CLDN17, CLDN18, CLDN19, CLDN20, CLDN22, CLDN23,
CLDN3, CLDN4, CLDN6, CLDN9, CLEC1B, CLEC2A, CLEC3B, CLEC4F, CLEC4M, CLEC5A, CLEC7A, CLGN, CLIC1, CLIC2, CLIC3, CLIC4, CLIC5, CLIC6, CLINT1, CLIP1, CLIP3, CLK1, CLMN, CLMP, CLN3,
CLN5, CLN6, CLN8, CLNS1A, CLOCK, CLP1, CLPS, CLPSL1, CLPSL2, CLPTM1, CLPTM1L, CLRN1, CLSPN, CLSTN3, CLTA, CLTC, CLTCL1, CLU, CLUH, CLUL1, CMA1, CMAS, CMC4, CMPK1, CMPK2,
CMTM7, CNBD2, CNBP, CNDP2, CNEP1R1, CNFN, CNGA1, CNGA2, CNGA3, CNGA4, CNGB1, CNGB3, CNIH2, CNIH3, CNIH4, CNN1, CNN2, CNN3, CNNM1, CNNM2, CNNM3, CNNM4, CNOT1, CNOT10, CNOT11,
CNOT2, CNOT3, CNOT6, CNOT6L, CNOT7, CNOT8, CNP, CNR1, CNR2, CNTF, CNTFR, CNTLN, CNTN1, CNTN2, CNTN4, CNTN5, CNTN6, CNTNAP1, CNTNAP2, CNTNAP3, CNTRL, CNTROB, COA6, COASY, COBL,
COCH, COG1, COG2, COG3, COG4, COG5, COG6, COG7, COL10A1, COL11A1, COL11A2, COL12A1, COL13A1, COL14A1, COL15A1, COL16A1, COL17A1, COL18A1, COL19A1, COL1A1, COL1A2, COL20A1, COL21A1, COL22A1, COL23A1,
COL24A1, COL25A1, COL26A1, COL27A1, COL28A1, COL2A1, COL3A1, COL4A1, COL4A2, COL4A3, COL4A4, COL4A5, COL4A6, COL5A1, COL5A2, COL5A3, COL6A1, COL6A2, COL6A3, COL6A5, COL6A6, COL7A1, COL8A1, COL8A2, COL9A1,
COL9A2, COL9A3, COLEC11, COLEC12, COLGALT1, COLGALT2, COLQ, COMMD1, COMMD3, COMMD9, COMP, COMT, COPA, COPB1, COPB2, COPE, COPG1, COPG2, COPRS, COPS2, COPS3, COPS5, COPZ1, COQ2, COQ3,
COQ4, COQ5, COQ6, COQ7, COQ8A, COQ9, CORIN, CORO1A, CORO1B, CORO1C, CORO2A, CORO2B, CORO6, CORT, COX10, COX11, COX15, COX17, COX18, COX19, COX4I1, COX4I2, COX5A, COX5B, COX6A1,
COX6A2, COX6B1, COX6B2, COX6C, COX7A1, COX7A2, COX7A2L, COX7B, COX7B2, COX7C, COX8A, COX8C, CP, CPA4, CPAP, CPB2, CPE, CPEB1, CPEB3, CPEB4, CPLX1, CPLX2, CPLX3, CPLX4, CPNE1,
CPNE3, CPNE6, CPNE7, CPOX, CPQ, CPS1, CPT1A, CPT1B, CPT1C, CPT2, CPTP, CR1, CR2, CRABP1, CRABP2, CRACR2A, CRACR2B, CRADD, CRAT, CRB1, CRB2, CRB3, CREB1, CREB3L2, CREB3L4,
DEUP1, DIPK2A, DMAC2L, DNAAF19, ECRG4, EMSY, EPOP, ERG28, FAAP100, FAAP20, FAAP24, GET3, GPAT3, GPAT4, GPRASP3, GRK2, GRK3, HIKESHI, IFT38, ILRUN, INTS13, JAML, JHY, KASH5, KNL1,
KYAT1, KYAT3, LMTK1, LRMDA, LTAP1, MACIR, MAPDA, MCUB, MPIG6B, MT-CO1, MT-CO2, MT-CO3, MTRFR, NAXD, NAXE, NOCT, ODAD2, ODAD3, ODR4, PAXX, PCARE, POPDC1, PPDPFL, RIOX1, RLIG1,
RTL10, SELENOH, SGF29, SPMIP6, SPOUT1, SVBP, TCIM, TERB1, TLE5, TMEM250, TMEM266, TSLIG2, TSPOAP1, TWNK, VPS35L, VSIR, ZSWIM9
